Organism: Homo sapiens
Source: Enrichr library Rummagene kinases
Set type: gene sets mined from supplementary tables of open-access papers
Resource: https://rummagene.com/

Genes (31):
MGMT, PCNA, UBE2I, MSH6, UBE2V2, MAD2L1, SMC1A, RFC2, MSH5, PARP4, RAD54B, RECQL4, BRCA1, SMC2, EXO1, TDG, TERF1, TP73, H2AX, SMC4, FANCG, CRY2, RAD51, MBD3, RAD21,
POLQ, RFC4, POLB, RRM2, TOP1, LIG4

Gene list: PMC5870250-12943 2018 826 MOESM2 ESM.xlsx-DDR Genes Breast Cancer metasta-Unnamed 1 DDR1
Study: PMC5870250
